Organism: Mus musculus
Source: miEAA, miRTarBase mature

microRNAs (1):
- mmu-miR-9-5p

microRNA set: Rnf2
